Transcription factor: ZNF557 (zinc finger protein 557)
Species: Homo sapiens
Database: ChEA3 tissue library, adipose
Content: genes co-expressed with the factor in samples of this tissue

Co-expressed genes (300):
ZDHHC15, MGA, TVP23C, KIN, ZNF483, ZNF200, TRMT9B, MEIOC, USP37, GSTO2, NANOG, AFG2A, GCNT3, CCNB3P1, GRAMD4P3, CYP20A1, PCDHGA6, TTC39B, ZNF850, LRRC74B, SLC52A1, SUCLG2P4, ZNF426, GPR83, ZNF562,
RUFY2, TFAP4, ZC2HC1C, ZNF490, CCDC144BP, ZNF876P, TMEM266, AC092881.1, XKR4, RP11-15G8.1, FBXO24, RP11-44F14.1, ATP6V0A2, LCLAT1, DHX57, RP11-10O17.1, CTCFL, MEGF11, ETFBKMT, SLC18A1, RP11-174O3.3, HTN1, GDAP2, MYH7B, RHD,
STXBP4, NOG, A1BG, ZNF492, TNRC6B, CFAP251, ARHGAP28, ZNF714, LIPG, ZNF462, EML6, KIAA0586, CA14, RPL3L, C5AR2, ZNF891, ZNF791, BEND2, AP002962.1, TMEM239, SHISA9, YIPF4, TMEM105, CEP97, FOXK1,
METTL8, TEX9, RNASEH1, ZNF674, PXYLP1, SKA1, ANKRD20A19P, AC012454.4, RBFOX3, ZYG11A, ZNF568, ZBTB8B, RBM22P2, LINC01347, RNF168, FARP2, LRAT, C15orf40, ADD2, ZNF407, IRGQ, CTD-2521M24.4, FAM221A, XPNPEP3, RP11-484L7.1,
FBXL20, GPM6A, WDR62, TBC1D32, RP1-296G17.3, PLEKHA3, RAD54L2, MKRN9P, GDAP1L1, WBP2NL, TOP3A, DRAXIN, AICDA, KCTD9P1, ASB3, RP11-270M14.1, HOOK3, B3GAT1, RANBP17, SPIB, FAM186B, LRP2BP, ATAD5, GJA1P1, EFCAB6,
ACSF3, DLGAP1, ZNF625, ZNF717, SLC36A2, MORN3, CHST12, KCNC4, RTTN, MAPKAPK5, CFAP107, EYA3, RUNDC1, MTO1, LCA5L, CTC-479C5.12, ZNF480, BPNT1, RP1-34L19.1, RSKR, GPR157, TOR1AIP2, AGBL2, VPS13B, PALS2,
KIF6, RPS6KA5, SMG1P4, RFTN2, PCDHGA8, RP11-820K3.2, ZNF726, NDE1, COL19A1, AKNAD1, RP11-147I3.1, CDKL5, AVL9, TMEM33, ZNF302, LCOR, XRCC2, FAM74A4, ZC3H8, CCDC122, CACNA1E, CNNM2, CDKL4, NR6A1, LRRC49,
KIAA1958, ZXDA, TET1, ATCAY, INTS6, PEAK3, ZNF285, TAS2R3, TNIP3, ADAMTSL5, CEP43, CEP350, ZBTB25, NUTM2B, NUCLEOLINP1, XYLB, TPH1, LRIG2, PVRIG, DNAAF1, OTUD4P1, ZNF321P, TAT, RGS9, MSX1,
HDAC1P2, RAB3IP, LRRC19, DPH6, MIX23, ZNF546, SCLT1, NCOR1, SAG, WDFY3, NEDD4, STK33, MTRNR2L7, ZSCAN22, RPL7P21, WDR12, ZNF283, WDR73, ZBTB8A, SBNO1, RP11-104C4.6, POU2F3, SLC27A5, ZNF652, RP11-571F15.3,
KB-1980E6.2, EMC3-AS1, EEF1A1P25, SFI1, TNFSF15, AP004289.2, SLC60A2, LPAR3, ZNF573, SMIM18, LAMB4, ZNF121, NBEAL1, ZSWIM1, MIR9-1HG, ZNF141, SLMAP, GYG2P1, RP11-44M6.3, OPA3, SNX22, KCNJ15, PCDH15, KRT18P5, ZNF506,
ARGFXP1, OXNAD1, SPIRE2, SPICE1, RP11-677N16.1, DUSP18, FANCD2, CCDC169, ZNF493, C10orf67, RP11-192H23.4, SMAD2, PCSK2, TULP4, H4C5, STPG2, KLHL33, AC083899.1, MTPAP, ZNF273, USP28, CPLANE1, HNF4A, GEMIN6, PABPC1L2A,
KCNMB1, MBD5, AC138517.6, ANKRD17, AC004076.9, REPS1, CADPS, RP11-548H18.2, FEM1A, B3GALT1, CCDC157, SPECC1, RP1-179N16.3, KCNJ6, KYNU, DENND4A, TATDN2P3, RDH16, SYCP3, ZBTB43, PPIAL4G, ONECUT3, NRBF2P5, PSMC1P2, RP11-124L9.2
